Organism: Homo sapiens
Source: Gene Ontology annotations
Aspect: biological process
Evidence codes: IDA direct assay

Genes annotated directly (1):
- SMYD5 (SMYD family member 5): involved in, IDA PMID:39048817; IDA PMID:39103523

GO term: positive regulation of cytoplasmic translational elongation
Any process that activates or increases the frequency, rate or extent of cytoplasmic translational elongation.
Identifier: GO:1900249
Synonyms: up regulation of cytoplasmic translational elongation; up-regulation of cytoplasmic translational elongation; upregulation of cytoplasmic translational elongation
Parent terms: is a positive regulation of translational elongation; is a regulation of cytoplasmic translational elongation
Regulates: positively regulates cytoplasmic translational elongation
